Organism: Mus musculus
Source: miEAA, GO Annotations indirect mature

microRNAs (2):
- mmu-miR-301b-3p
- mmu-miR-425-5p

microRNA set: protein localization to membrane raft (GO:1903044)
